Organism: Caenorhabditis elegans
Source: Gene Ontology annotations
Aspect: cellular component
Evidence codes: IPI physical interaction

Genes annotated directly (2):
- dys-1 (Dystrophin;Dystrophin-1): part of, IPI with dyb-1, stn-1 PMID:10561496
- dyb-1 (Dystrobrevin-1): part of, IPI with dys-1, stn-1 PMID:10561496

GO term: dystrobrevin complex
A protein complex comprising alpha- and beta-dystrobrevin; forms part of the dystrophin glycoprotein complex.
Identifier: GO:0016014
Parent terms: is a plasma membrane protein complex; part of dystrophin-associated glycoprotein complex
